# PMC9578714-elife-81083-supp2.xlsx-AA Transporters-Ensembl ID TEAD1

Organism: Homo sapiens
Source: Enrichr library Rummagene transcription factors
Set type: gene sets mined from supplementary tables of open-access papers
Resource: https://rummagene.com/

Genes (61):
- SLC16A10 (solute carrier family 16 member 10)
- SLC17A6 (solute carrier family 17 member 6)
- SLC17A7 (solute carrier family 17 member 7)
- SLC17A8 (solute carrier family 17 member 8)
- SLC1A1 (solute carrier family 1 member 1)
- SLC1A2 (solute carrier family 1 member 2)
- SLC1A3 (solute carrier family 1 member 3)
- SLC1A4 (solute carrier family 1 member 4)
- SLC1A5 (solute carrier family 1 member 5)
- SLC1A6 (solute carrier family 1 member 6)
- SLC1A7 (solute carrier family 1 member 7)
- SLC25A12 (solute carrier family 25 member 12)
- SLC25A13 (solute carrier family 25 member 13)
- SLC25A15 (solute carrier family 25 member 15)
- SLC25A18 (solute carrier family 25 member 18)
- SLC25A2 (solute carrier family 25 member 2)
- SLC25A22 (solute carrier family 25 member 22)
- SLC25A44 (solute carrier family 25 member 44)
- SLC32A1 (solute carrier family 32 member 1)
- SLC36A1 (solute carrier family 36 member 1)
- SLC36A2 (solute carrier family 36 member 2)
- SLC36A3 (solute carrier family 36 member 3)
- SLC36A4 (solute carrier family 36 member 4)
- SLC38A1 (solute carrier family 38 member 1)
- SLC38A10 (solute carrier family 38 member 10)
- SLC38A11 (solute carrier family 38 member 11)
- SLC38A2 (solute carrier family 38 member 2)
- SLC38A3 (solute carrier family 38 member 3)
- SLC38A4 (solute carrier family 38 member 4)
- SLC38A5 (solute carrier family 38 member 5)
- SLC38A6 (solute carrier family 38 member 6)
- SLC38A7 (solute carrier family 38 member 7)
- SLC38A8 (solute carrier family 38 member 8)
- SLC38A9 (solute carrier family 38 member 9)
- SLC3A1 (solute carrier family 3 member 1)
- SLC3A2 (solute carrier family 3 member 2)
- SLC43A1 (solute carrier family 43 member 1)
- SLC43A2 (solute carrier family 43 member 2)
- SLC43A3 (solute carrier family 43 member 3)
- SLC6A14 (solute carrier family 6 member 14)
- SLC6A15 (solute carrier family 6 member 15)
- SLC6A17 (solute carrier family 6 member 17)
- SLC6A18 (solute carrier family 6 member 18)
- SLC6A19 (solute carrier family 6 member 19)
- SLC6A20 (solute carrier family 6 member 20)
- SLC6A5 (solute carrier family 6 member 5)
- SLC6A7 (solute carrier family 6 member 7)
- SLC6A9 (solute carrier family 6 member 9)
- SLC7A1 (solute carrier family 7 member 1)
- SLC7A10 (solute carrier family 7 member 10)
- SLC7A11 (solute carrier family 7 member 11)
- SLC7A13 (solute carrier family 7 member 13)
- SLC7A14 (solute carrier family 7 member 14)
- SLC7A2 (solute carrier family 7 member 2)
- SLC7A3 (solute carrier family 7 member 3)
- SLC7A4 (solute carrier family 7 member 4)
- SLC7A5 (solute carrier family 7 member 5)
- SLC7A6 (solute carrier family 7 member 6)
- SLC7A7 (solute carrier family 7 member 7)
- SLC7A8 (solute carrier family 7 member 8)
- SLC7A9 (solute carrier family 7 member 9)

Study: PMC9578714
